LRRC8A
Homo sapiens, Harmonizome dataset Pathway Commons Protein-Protein Interactions

leucine rich repeat containing 8 family, member A. This gene encodes a protein belonging to the leucine-rich repeat family of proteins, which are involved in diverse biological processes, including cell adhesion, cellular trafficking, and hormone-receptor interactions. This family member is a putative four-pass transmembrane protein that plays a role in B cell development. Defects in this gene cause autosomal dominant non-Bruton type agammaglobulinemia, an immunodeficiency disease resulting from defects in B cell maturation. Multiple alternatively spliced transcript variants, which encode the same protein, have been identified for this gene. [provided by RefSeq, Jul 2008] (NCBI Entrez Gene Database, 56262)

Link: http://www.ncbi.nlm.nih.gov/gene/56262
Set type: interacting protein
Association: protein-protein associations from low-throughput or high-throughput protein-protein interaction data
Measurement: association by data aggregation

Genes (3):
ELAVL1, SDHA, UBC
